SN-VTR GAD2 Dopa, allen brain
Homo sapiens, Human Reference Atlas ASCT+B tables

Located in: gray matter of midbrain
Organ: allen brain
References: https://doi.org/10.64898/2025.12.15.694534

Gene markers (2):
- LINC00261 (long independently transcribed non-coding RNA 261)
- EBF2 (EBF transcription factor 2)
